Organism: Caenorhabditis elegans
Source: Gene Ontology annotations
Aspect: biological process
Evidence codes: IEA electronic annotation; IMP mutant phenotype

Genes annotated directly (5):
- chst-1 (Carbohydrate sulfotransferase chst-1): involved in, IMP PMID:27645998; IEA
- eya-1 (Protein phosphatase eya-1): involved in, IMP PMID:25108328
- mev-1 (Succinate dehydrogenase cytochrome b560 subunit, mitochondrial): involved in, IMP PMID:17277769
- rab-39 (Ras-related protein rab-39): involved in, IMP PMID:23294242
- rsf-1 (Ras association domain-containing protein 1 homolog): involved in, IMP PMID:23294242

Genes annotated directly: involved in, IEA (27):
B0273.115, C18B2.2, C31B8.9, C54F6.3, F01D5.10, F17B5.4, F20C5.7, F25E5.2, F36D1.8, F40C5.1, F49D11.3, F49D11.6, F55B12.2, F56H6.13, F56H6.4, F59D12.3, K06H6.5, K07H8.8, T09E11.3, T15D6.1, T24A6.16, T27C5.12, vep-2, Y48G1BL.7, Y87G2A.16,
ZK1025.2, ZK1025.8

Further genes annotated to more specific terms (1):
skn-1

GO term: positive regulation of response to oxidative stress
Any process that activates or increases the frequency, rate or extent of response to oxidative stress.
Identifier: GO:1902884
Synonyms: up regulation of response to oxidative stress; up-regulation of response to oxidative stress; upregulation of response to oxidative stress
Parent terms: is a positive regulation of response to stimulus; is a regulation of response to oxidative stress
Regulates: positively regulates response to oxidative stress
Child terms with annotated genes: positive regulation of cellular response to oxidative stress (1)
